intracellular pH elevation
Drosophila melanogaster, Gene Ontology annotations

Any process that increases the internal pH of a cell, corresponding to a decrease in hydrogen ion concentration.

Identifier: GO:0051454
Synonyms: cell pH elevation; cellular alkalinization; elevation of cellular pH; intracellular alkalinization; pH elevation in cell
Parent terms: is a regulation of intracellular pH
Child terms with annotated genes: lysosomal lumen pH elevation (4)
Aspect: biological process
Evidence codes: IMP mutant phenotype

Genes annotated directly (2):
- Nhe2 (Na[+]/H[+] hydrogen exchanger 2): involved in, IMP PMID:25793441; IMP PMID:27821494
- VGlut (Vesicular glutamate transporter): involved in, IMP PMID:27641622

Further genes annotated to more specific terms (4):
Slc45-1, wash, Cln3, lovit
